Set: fat-soluble vitamin catabolic process
Species: Homo sapiens
Database: Harmonizome dataset GO Biological Process Annotations
Description: The chemical reactions and pathways resulting in the breakdown of any of a diverse group of vitamins that are soluble in organic solvents and relatively insoluble in water. (Gene Ontology, GO_0042363)
Link: http://amigo.geneontology.org/amigo/term/GO:0042363
Set type: biological process
Association: gene-biological process associations from curated gene annotations
Measurement: association by literature curation

Genes (8):
- CYP4F11 (cytochrome P450 family 4 subfamily F member 11)
- CYP27B1 (cytochrome P450 family 27 subfamily B member 1)
- CYP26B1 (cytochrome P450 family 26 subfamily B member 1)
- CYP24A1 (cytochrome P450 family 24 subfamily A member 1)
- CYP26A1 (cytochrome P450 family 26 subfamily A member 1)
- CYP26C1 (cytochrome P450 family 26 subfamily C member 1)
- FGF23 (fibroblast growth factor 23)
- CYP4F2 (cytochrome P450 family 4 subfamily F member 2)
